MP_INCREASED_INTERFERON_GAMMA_LEVEL
Mus musculus, MSigDB 2026.2.Mm, Mammalian Phenotype Ontology

increase in the amount of the major interferon produced by mitogenically or antigenically stimulated lymphocytes that is involved in immunoregulation

Exact source: MP:0014842

Members (53):
- Ace2 (angiotensin converting enzyme 2)
- Cav1 (caveolin 1, caveolae protein)
- Ccl2 (C-C motif chemokine ligand 2)
- Cd44 (CD44 antigen)
- Dhx58 (DExH-box helicase 58)
- Dusp1 (dual specificity phosphatase 1)
- Dusp22 (dual specificity phosphatase 22)
- Foxp3 (forkhead box P3)
- Gnai2 (G protein subunit alpha i2)
- Gpr183 (G protein-coupled receptor 183)
- Ifngr1 (interferon gamma receptor 1)
- Igtp (interferon gamma induced GTPase)
- Il10 (interleukin 10)
- Il10ra (interleukin 10 receptor, alpha)
- Il18bp (interleukin 18 binding protein)
- Il27ra (interleukin 27 receptor, alpha)
- Irf1 (interferon regulatory factor 1)
- Irgm1 (immunity-related GTPase family M member 1)
- Klra8 (killer cell lectin-like receptor, subfamily A, member 8)
- Lgals3bp (lectin, galactoside-binding, soluble, 3 binding protein)
- Lyn (Lyn proto-oncogene, Src family tyrosine kinase)
- Mavs (mitochondrial antiviral signaling protein)
- Mmp9 (matrix metallopeptidase 9)
- Mst1r (macrophage stimulating 1 receptor (c-met-related tyrosine kinase))
- Mta2 (metastasis-associated gene family, member 2)
- Muc5ac (mucin 5, subtypes A and C, tracheobronchial/gastric)
- Nfil3 (nuclear factor, interleukin 3, regulated)
- Nod2 (nucleotide-binding oligomerization domain containing 2)
- Nrip1 (nuclear receptor interacting protein 1)
- Pcsk1 (proprotein convertase subtilisin/kexin type 1)
- Pilrb1 (paired immunoglobin-like type 2 receptor beta 1)
- Pip4k2c (phosphatidylinositol-5-phosphate 4-kinase, type II, gamma)
- Pld4 (phospholipase D family member 4)
- Prf1 (perforin 1 (pore forming protein))
- Ptpn6 (protein tyrosine phosphatase, non-receptor type 6)
- Rab27a (RAB27A, member RAS oncogene family)
- Ramp1 (receptor (calcitonin) activity modifying protein 1)
- Rhbdd3 (rhomboid domain containing 3)
- Samsn1 (SAM domain, SH3 domain and nuclear localization signals, 1)
- Sirt3 (sirtuin 3)
- Snrnp40 (small nuclear ribonucleoprotein 40 (U5))
- Socs1 (suppressor of cytokine signaling 1)
- Socs2 (suppressor of cytokine signaling 2)
- Stat1 (signal transducer and activator of transcription 1)
- Stx11 (syntaxin 11)
- Tlr7 (toll-like receptor 7)
- Tnfrsf10b (tumor necrosis factor receptor superfamily, member 10b)
- Tnk2 (tyrosine kinase, non-receptor, 2)
- Trp53 (transformation related protein 53)
- Unc93b1 (unc-93 homolog B1, TLR signaling regulator)
- Vav1 (vav guanine nucleotide exchange factor 1)
- Zc3h12c (zinc finger CCCH type containing 12C)
- Zg16 (zymogen granule protein 16)
